Organism: Homo sapiens
Source: miEAA, miRTarBase mature

microRNAs (1):
hsa-miR-26b-5p

microRNA set: C6orf15
